# protein modification by small protein conjugation

Organism: Mus musculus
Source: Gene Ontology annotations
Aspect: biological process
Further genes annotated only to more specific terms: 676
Evidence codes: IBA biological aspect of ancestor; IC inferred by curator; IEA electronic annotation; IMP mutant phenotype; ISO sequence orthology

A protein modification process in which one or more groups of a small protein, such as ubiquitin or a ubiquitin-like protein, are covalently attached to a target protein.

Genes annotated directly (4):
- Atg10 (autophagy related 10): involved in, IBA; ISO
- Atg7 (autophagy related 7): acts upstream of or within, IMP (occurs in liver) PMID:15866887 | involved in, IBA
- Uba2 (ubiquitin-like modifier activating enzyme 2): involved in, IEA
- Ubd (ubiquitin D): involved in, IC PMID:11445583

Identifier: GO:0032446
Parent terms: is a protein modification by small protein conjugation or removal
Child terms with annotated genes: protein ubiquitination (633); protein sumoylation (31); ISG15-protein conjugation (5); protein urmylation (4); protein neddylation (9); protein ufmylation (9)
